NEUROG1 (neurogenin 1)
Homo sapiens, ChEA3 tissue library, hematopoietic

Content: genes co-expressed with the factor in samples of this tissue

Co-expressed genes (300):
SLN, SMIM45, RP11-137P24.5, RP11-895M11.2, ANO7L1, CALHM4, RP11-726G23.10, BAIAP2, MKX, RP11-726G23.2, PRL, CT45A8, TERF1P2, CT45A9, RP11-726G23.11, AC004022.8, OR51C4P, RPS19P3, OR10B1P, RP4-810F7.1, RP11-361A23.1, RP11-565H13.3, RP5-905H7.4, OR4F6, CICP19,
KRT19P6, AC037482.2, DYNLRB2, NATP, HPRT1P1, FTMT, SPATA31D3, RP11-633G11.1, RP1-272E8.2, GMCL2, RP11-347C12.12, TKTL1, MYL12BP3, OR7E110P, CTD-2651C21.3, SNX18P7, STK24, RP11-259G18.3, HAPLN4, NBPF21P, FBXW10B, RP11-309L24.4, AC069282.6, AC055876.1, YBX1P9,
RPL37P3, RP1-92C4.1, SLC4A10, PCP4L1, DAPK1, RP11-403I13.4, RPS12P26, RP11-10A14.8, ITGA7, AIMP1P2, RP11-292B8.2, EIF5AP3, S100A5, USP30, PRR15L, RP11-215H18.5, TRPM1, MEP1A, PGAM5P1, CT45A10, ABHD17AP3, DIO1, MTND4P3, RP11-61D1.3, MTND2P28,
TGIF2P1, BCRP7, MTNR1B, CST3, RP11-425D10.1, CCND2P1, TENT5A, RP5-991C6.2, PRYP1, RP11-346D6.4, RP11-133L14.2, RP11-597M17.3, PRSS58, RP11-763B22.3, RP11-178C3.8, AC114755.5, CTD-2160D9.1, PRDM8, MSLN, CNNM3, GLULP3, CPVL, CT45A5, AK3P2, TTC31,
NCOA2, GVQW1, GAA, ANKRD18B, VDAC2P4, XIRP1, RP11-787D11.1, ILF2P1, RP11-578F21.10, PRSS3P4, OR4F28P, TMEM255A, RP11-38O23.3, FRMPD2B, AGO1, HTR7, CALM1P2, ABCB10P1, PTCD2, SPATA31D4, STBD1, PRR22, RFPL2, RPL35AP23, RPL23P4,
HNRNPLP2, XAGE1A, IRGC, XAGE1B, FCAMR, DNAJC19P4, HOXA11, OR7E111P, GRN, AHCYP4, ZNF566, PLD4, TMPRSS11E, COX14, OGG1, EDEM2, CT45A1, WHR1, MMP26, ATP1B3P1, ERBB4, SIGLEC6, WNT10B, H1-8, GALNTL6,
MED9, UNC5C, HIC1, TTC34, OR7E25P, TNFRSF10B, ADAM17, ATP4B, HOXA5, RP11-597M17.2, OFD1P15Y, MED15P7, ADAM5, WASF3, NLRP9, BMP2, YPEL5P3, RP11-286H14.2, MINDY1, NUTM2HP, CTD-2319I12.3, PRADC1, TMEM64, RPL30P6, CTDSPL,
MFSD11, TRPM4, SLC6A21P, AC171558.2, RP11-397A15.4, S100A4, PHETA1, ENO1P3, LILRB4, CCDC63, WASH4P, TSPEAR, ZNG1A, GRPEL2P1, ARHGEF10L, SENP6, PDCD6IPP1, RP11-720N19.1, RP11-304C12.4, RP11-255H23.2, LPL, DOK2, FAM20C, AC090774.2, MT1L,
HLA-DQA2, RP3-417G15.1, RP11-32B5.1, RPL6P9, RP11-155G14.5, ATP5F1B, B3GAT3P1, ZNF503, RP11-578F21.13, TAB1, RP11-963H1.1, RP11-435P24.2, AC016292.3, ZNF41, RP11-126M14.1, IRX5, AKIRIN1, TECTB, METRNL, RAET1L, FSCN1P1, AQP10, EPC2, SMYD5, ASB2,
AC079199.2, ZW10, CACNA2D4, GPRASP3, HGF, PCDHA1, CTC-451A6.5, AGAP9, MPEG1, PDE6C, HDAC1P1, ADGRG5, POGLUT1, MAN2B1, PLEKHO1, HOXA9, RP1-258N20.3, C1orf53, MINAR2, TMEM45B, NPTX2, NCOR2, RP11-255A11.4, CD40, ARL4C,
RP11-327P2.7, ST7, RP11-578F21.6, AEN, ABHD4, ACRV1, SLC22A25, ATP6V1E1P1, COL11A2P1, ARTN, AC097713.5, PHB1P7, CORO6, MICAL1, TEX26, LILRP2, FHP1, NEU4, RP1-69B13.2, HLA-DRB3, MRPL16, NNAT, PARP8, AC013268.3, CFP,
SNPH, AC009133.22, SIPA1L2, RAPGEF1, HYAL4, FCGR2C, GAS7, RP11-1180F24.1, PDE1C, RP11-343C2.9, OR4C4P, CPT1B, EMP3, TERF1P4, GPR88, NEK3, BTN3A2, RP11-377D9.1, PDCD6IP, SLC35G1, TSKS, CICP4, RP11-252I14.2, RUNX3, RBMY2EP
